# B-2 cell, Uterus

Organism: Homo sapiens
Source: CellMarker 2.0
Tissue: Uterus
Condition: normal

Marker genes (2):
- CD79A (CD79a molecule): experiment (PMID 34054819)
- IGLC2 (immunoglobulin lambda constant 2): experiment (PMID 34054819)

Cell Ontology: CL:0000822
Papers: Dysfunction of Decidual Macrophages Is a Potential Risk Factor in the Occurrence of Preeclampsia. Frontiers in immunology 2021 (PMID 34054819)
